Kinase: FGFR2 (fibroblast growth factor receptor 2)
Organism: Homo sapiens
Source: KEA3, BioGRID 2021 library
Content: binding partners from BioGRID

Interacting proteins (101):
ANOS1, APP, BCL11A, BEX1, BEX2, BRAF, C8orf74, CBL, CCDC120, CD44, CD83, CDC50B, CEP295, CHERP, CTDSP1, CTDSPL, DCAF4, DNAJC30, DUSP14, EPHA4, ERBB2, ERRFI1, FAM171B, FBXO7, FCGRT,
FGF1, FGF10, FGF17, FGF2, FGF23, FGF3, FGF5, FGF6, FGF7, FGF8, FGF9, FGFR1, FGFR2, FGFR3, FRS2, FYN, GAPVD1, GLCE, GOLGA3, HEXIM1, HGS, HOXC6, IFFO2, IP6K1, ITGA5,
IWS1, KIDINS220, KLB, LARP7, LITAF, LRRIQ1, LRRK1, LYN, MAP3K1, MORF4L1, MRAP2, MTA3, MTMR3, NECTIN1, NEDD4, PDLIM2, PGR, PIK3R1, PKP4, PLCG1, PPM1A, PTBP1, PTPN11, PTPN12, PTPN6,
PTPRR, RAET1E, RASL10B, RHOBTB2, RPS6KA1, RPS6KA2, RPS6KA3, S100A14, SDC2, SETD2, SHC1, SIGLECL1, SLC9A6, SNX22, SNX24, SRC, STAT3, STAT5A, STAT5B, TFF1, TIMP1, TSPAN3, U2SURP, UBE4A, UBXN4,
XPR1
